Disease: Elsahy-Waters syndrome
Species: Xenopus laevis
Database: Alliance of Genome Resources disease annotations
Description: A syndrome that is characterized by brachycephaly, facial asymmetry, marked hypertelorism, proptosis, blepharochalasis, midface hypoplasia, broad nose with concave nasal ridge, and prognathism; radicular dentin dysplasia with consequent obliterated pulp chambers, apical translucent cysts, recurrent infections, and early loss of teeth; vertebral fusions, particularly at C2-C3; and moderate mental retardation.
Identifier: DOID:0080631
Synonyms: Brachioskeletogenital Syndrome; branchioskeletogenital syndrome; BSG syndrome; ESWS; hypospadias, hypertelorism, upper lid coloboma, and mixed-type hearing loss
Parent terms: is a bone development disease; is a syndrome
Evidence codes: IEA electronic annotation

Associated genes (2):
- cdh11.L (cadherin 11 L homeolog): implicated via orthology, IEA based on CDH11 (Hsa)
- cdh11.S (cadherin 11 S homeolog): implicated via orthology, IEA based on CDH11 (Hsa)
